Organism: Rattus norvegicus
Source: Rat Genome Database disease ontology annotations
Evidence codes: ISO sequence orthology

Genes annotated directly (2):
- Alk (ALK receptor tyrosine kinase): ISO from CTD PMID:20979472
- Ranbp2 (RAN binding protein 2): ISO from CTD PMID:21030459

Disease: Plasma Cell Granuloma
A slow-growing benign pseudotumor in which plasma cells greatly outnumber the inflammatory cells.
Identifier: DOID:9004794
Synonyms: Inflammatory Pseudotumor; Inflammatory Pseudotumors; Plasma Cell Granulomas
Parent terms: is a Granuloma
